tail necrosis
Rattus norvegicus, Rat Genome Database, Mammalian Phenotype annotations

morphological changes resulting from pathological death of tail tissue; usually due to irreversible damage

Identifier: MP:0013178
Synonyms: necrotic tail
Parent terms: is a abnormal tail morphology

Genes whose perturbation gives this phenotype (1):
- Ngly1 (N-glycanase 1): PMID:32259258
